Disease: nephrotic syndrome type 6
Species: Xenopus tropicalis
Database: Alliance of Genome Resources disease annotations
Description: A familial nephrotic syndrome that has material basis in homozygous mutation in the PTPRO gene on chromosome 12p12.
Identifier: DOID:0080384
Synonyms: NPHS6; PTPRO-RELATED CONDITION
Parent terms: is a autosomal recessive disease; is a familial nephrotic syndrome
Evidence codes: IEA electronic annotation

Associated genes (1):
- ptpro (protein tyrosine phosphatase, receptor type O): implicated via orthology, IEA based on PTPRO (Hsa)
